HSD17B6 (Homo sapiens): relations recorded in curated interaction databases

HSD17B6 interacts with ATP12A (IntAct/BioGRID) [PMID 26186194, 28514442, 33961781]; ATP2B1 (IntAct/BioGRID) [PMID 26186194, 28514442, 33961781]; ATP2B2 (IntAct/BioGRID) [PMID 26186194, 28514442, 33961781]; ATP2B3 (IntAct/BioGRID) [PMID 26186194, 28514442, 33961781]; ATP2B4 (IntAct/BioGRID) [PMID 26186194, 28514442, 33961781]; GNPNAT1 (IntAct/BioGRID) [PMID 28514442]; KPRP (BioGRID) [PMID 26186194]; NEFH (BioGRID) [PMID 26186194]; NME2P1 (IntAct/BioGRID) [PMID 26186194, 28514442, 33961781]; PPP1R14B (IntAct/BioGRID) [PMID 28514442]; PRTFDC1 (IntAct/BioGRID) [PMID 26186194, 28514442]; SNX3 (IntAct/BioGRID) [PMID 26186194, 28514442]; TATDN1 (IntAct/BioGRID) [PMID 26186194, 28514442, 33961781]; TEX101 (IntAct/BioGRID) [PMID 30097533].